microRNA set: secretion by cell (GO:0032940)
Species: Rattus norvegicus
Database: miEAA, GO Annotations indirect mature

microRNAs (6):
- rno-miR-24-3p
- rno-miR-298-5p
- rno-miR-29a-3p
- rno-miR-29b-3p
- rno-miR-29c-3p
- rno-miR-497-5p
